RI-1
Homo sapiens, Probes & Drugs

Targets (4):
- BCL2A1 (BCL2 related protein A1): biochemical pActivity 6.22
- RAD1 (RAD1 checkpoint DNA exonuclease): biochemical pActivity 5.3
- RAD51 (RAD51 recombinase): biochemical pActivity 4.94
- REP: biochemical pActivity 5.64
